# THIO-ATPA

Organism: Homo sapiens
Source: Probes & Drugs

Targets (9):
- GRIA1 (glutamate ionotropic receptor AMPA type subunit 1): biochemical pActivity 6.57
- GRIA2 (glutamate ionotropic receptor AMPA type subunit 2): biochemical pActivity 6.57
- GRIA3 (glutamate ionotropic receptor AMPA type subunit 3): biochemical pActivity 6.57
- GRIA4 (glutamate ionotropic receptor AMPA type subunit 4): biochemical pActivity 6.57
- GRIK1 (glutamate ionotropic receptor kainate type subunit 1): biochemical pActivity 4.85
- GRIK2 (glutamate ionotropic receptor kainate type subunit 2): cellular pActivity 5.31
- GRIK3 (glutamate ionotropic receptor kainate type subunit 3): biochemical pActivity 4.85
- GRIK4 (glutamate ionotropic receptor kainate type subunit 4): biochemical pActivity 4.85
- GRIK5 (glutamate ionotropic receptor kainate type subunit 5): biochemical pActivity 4.85
